Organism: Sus scrofa
Source: Gene Ontology annotations
Aspect: cellular component
Evidence codes: IBA biological aspect of ancestor; IEA electronic annotation

Genes annotated directly (1):
- SLC15A2 (solute carrier family 15 member 2): is active in, IEA | located in, IEA

Genes annotated directly: located in, IEA (45):
A0A8W4FLU3, APPL2, DNAJC27, DNM2, DNM3, HVCN1, INPP5B, K7GLN3, LAMP2, LOC100513601, LOC100626428, MPEG1, OCRL, RAB10, RAB11A, RAB11B, RAB20, RAB22A, RAB23, RAB29, RAB31, RAB32, RAB34, RAB38, RAB39A,
RAB43, RAB5A, RAB7A, RAB7B, RAB8A, RAB9A, RAB9B, RILP, SLA-1, SLA-2, SLA-3, SLA-6, SLA-7, SLA-8, SLC48A1, SLC9A9, SYT7, TAPBP, TCIRG1, TLR2

Genes annotated directly: is active in, IBA | located in, IEA (4):
PIKFYVE, PIP4P1, PIP4P2, SLC11A1

Further genes annotated to more specific terms (1):
- LAMP1 (lysosomal associated membrane protein 1)

GO term: phagocytic vesicle membrane
The lipid bilayer surrounding a phagocytic vesicle.
Identifier: GO:0030670
Synonyms: phagosome membrane
Parent terms: is a endocytic vesicle membrane; part of phagocytic vesicle
Child terms with annotated genes: phagolysosome membrane (2)
